NONHSAG031255
Homo sapiens, miEAA, NPInter mature

microRNAs (5):
- hsa-miR-299-3p
- hsa-miR-6884-5p
- hsa-miR-542-3p
- hsa-miR-485-3p
- hsa-miR-7-2-3p
